Gene set: IGR-37
Species: Homo sapiens
Database: Harmonizome dataset Klijn et al., Nat. Biotechnol., 2015 Cell Line Gene Expression Profiles
Set type: cell line
Association: gene-cell line associations by differential expression of gene across cell lines
Measurement: gene expression by RNA-seq

High expression (907):
ITPKB, TSPAN10, TTYH3, VPS18, MFSD12, MYO9B, PPIL6, AMDHD2, TEKTIP1, UAP1L1, LOC100505564, SMPD2, SLC38A7, MCOLN1, CAPG, BIN3, DEXI, TTYH2, CEMP1, HADHB, SLC1A4, NAV2, UBAP1L, CLCN7, ATP6V0C,
NUP93, CABLES1, VPS33B, CTNNB1, ZNF689, IL17D, HS1BP3, NR4A3, UNC45A, ANKRD9, MIR635, HR, TNFRSF14, WIPI1, HEXA-AS1, HADHA, SH3PXD2B, TANGO6, ZNF749, SLC27A3, KCNAB2, FASTK, ITGA7, MICAL1, HLA-F-AS1,
KIF17, PRMT7, USF2, MAD1L1, RRP9, AUP1, RAP1GAP, PIR, TBC1D16, LOC100130357, PBRM1, UCK1, RAB7A, PIR-FIGF, PLEKHA5, ACSBG1, AP3D1, FAHD2A, APOLD1, TRIM62, RAB3IL1, SLC13A3, PDCD7, BEST1, CRTC3,
GPR137B, CFAP61, CHCHD3, OSTM1, PATL1, C19orf12, HMG20B, DPP7, CTSL, KCP, AQP6, PLEKHO2, ST7, BACE2, TMEM201, POP1, RTN4R, GOLGA7B, HAGHL, ASAH1, ST7-AS2, ATP6V1B2, SEPTIN4, PMEL, PLB1,
MCF2L, ST7-OT3, PHACTR1, FGD1, TDRD7, ACOT7, SNX17, LMF2, TANGO2, DIRAS1, MITF, SLC5A4, GRAMD4, PES1, MOCOS, RAB38, DHX30, ARPIN, LOC100130705, CTSK, ZNF703, SNX9, HEMK1, ATP6V1C1, USP36,
SLC7A5P1, IP6K1, TDRD3, GDF1, ZNF106, GYS1, SAMM50, POMGNT1, SLC31A1, SEPTIN9, PTPN23, COMMD4, MRPL37, PKD1L1, SEMA6A, VAT1, STRADB, TGFBRAP1, DSTYK, GAPDHS, SIRT2, TRAK2, MRPS25, MAPK8IP2, CERS1,
TESK2, GMPR, IGSF3, RANBP10, UQCC5, TYRO3, HPS4, SIRPA, ZFYVE16, STKLD1, SEC22C, NDUFV3, MLANA, CNP, TFPT, GPR19, IFT172, PARVB, NCK2, SLC24A5, PEPD, MAP3K11, TMPRSS5, AGAP3, HMGXB3,
TNS1, CDK5R1, COPS7A, CHCHD6, ATP6V0D1, FYCO1, RAB27A, ACP5, RRP7BP, VPS4A, SH3BP5, RPS6KA2, WDR91, FRMD4B, NEDD4L, ATP6V0A1, NAPA, VPS26C, LOC100134368, DET1, SPARCL1, HEXA, HERC2, RTCB, TMC3,
NHSL1-AS1, ARHGDIA, MBP, NBL1, POLE4, PKMYT1, TAF1C, SLC19A2, ADCY3, KXD1, SF3A1, NQO2, SGK1, COPRS, IPO13, LINS1, MIR658, FN3K, RNF144A, DAB2, PACSIN2, BECN1, DZIP1L, CLN6, ATOX1,
GFOD1, SLC39A6, RAD23A, CD83, SLC6A8, CBR3, SDCBP, ZC3H13, MICOS10-NBL1, M6PR, GJA9, GPNMB, GPM6B, PSME3, SLC16A6, ATAD3A, PARD6G, ETV3, FMN1, GBA1LP, SS18L1, MYO5A, WRNIP1, AP5Z1, BBS5,
CA14, MUM1, FAM167B, ABCD1, KCTD7, IGSF8, ADAM11, CAPN3, MYLK3, REEP4, TUBB4A, AMMECR1L, ECM1, TTC39A, PTPN9, RPP25, GBA1, ANKS1A, LOC100510710, PCOTH, DONSON, TICRR, TUBB2A, STIMATE-MUSTN1, ABCF2,
EFCAB5, CRTC1, CDK2, MAP3K6, CD276, LRGUK, IL12RB2, TMEM120A, DUSP10, DUS3L, SRM, CDC16, OPHN1, RHOBTB2, GGA1, SNX8, SELENON, GET3, ATP1A1-AS1, XPO4, SDC3, BAHCC1, LDLRAD3, GLUD2, TEX264,
CCDC43, MRPS11, EMILIN2, GYG2, HSPBAP1, POLG, TPCN2, AP5B1, ZNF70, BAP1, RENBP, SLC25A13, STXBP1, AATF, COPS8, LONP2, TIMM50, ARHGEF11, BRI3, TFAP2A, BLM, THOP1, LONRF1, TMX2, SLC66A1,
MTFMT, MIR3911, ITGA9, INCENP, LRCH3, ANKRD54, ALMS1P1, IFFO1, UQCRC1, GREB1, CHCHD10, GTF2F1, RHOQ, DOCK7, NDUFAF3, IDH3A, MC1R, DUSP4, NOL12, XYLB, FKBP15, LOC100130157, MGAT5B, CPEB2, BAHD1,
POM121, FBXO7, BAIAP2L2, PDE4B, GPAT4, MYO10, KHSRP, BCAN, CARS2, GSTO1, MAN2A2, TEKT4P2, ZNF197, CYP27A1, LIPE, PPP6R1, TRPV2, SHC4, AVPI1, SPNS1, TBC1D7, GLA, ETV3L, CTSD, USP48,
QPCTL, LOC728715, TMCC2, ABHD6, SETDB2, PIP5K1C, PSEN2, URM1, FTH1, ARAP3, TCFL5, EFTUD2, NR4A1, SLC4A2, CSPG4, ITPRIP, GLMP, MAP2K2, PYCARD, NPAT, ZDHHC1, UPP1, THADA, PLSCR1, CC2D1B,
KIAA0930, RBM28, NUDC, TBC1D20, AP1S2, BLOC1S3, RAB5C, IGF2R, RANBP3, SEMA4C, FOXM1, ACO2, RRP1, RNF40, IQCE, PYCARD-AS1, DMXL2, WDR4, SNAPC2, MGRN1, PRR22, DPH3P1, TIGD6, ST3GAL4, STX3,
PRKAR1A, FLYWCH1, ATP6V1F, TOLLIP, FASTKD2, TOMM40, C1QTNF9B, BCAS3, NAB2, TRMT2A, SLC43A3, ILKAP, FTCDNL1, ELMOD3, DISC1, ITGB1BP1, G3BP1, PAQR4, NHSL1, RNF111, GPR3, PLEKHA4, AFG3L2, WDR81, WBP11,
FBXO32, ZNF789, RUSF1, NCAPH2, PLOD3, VAC14, POLR3H, SNORD23, XPO7, SYNJ1, ATP6V0B, THEMIS2, UBR4, PLXNC1, EXOSC4, TMEM222, PBK, TMEM138, SORD, CCDC154, SLX9, SLC35B4, SRRT, RINT1, LONP1,
VAC14-AS1, ATP1A1, ZSCAN25, PLEKHM2, CELF6, MRM1, REX1BD, COPG1, LOC145783, MEGF8, EXOSC10, COPA, CLCN2, SLC18B1, TRAIP, ZNF526, TECPR1, ARMC9, MTOR, TSR3, PLXNB3, TACC1, RRAGD, SNX30, ICMT,
BOP1, PPAN, STX7, TMEM268, MLX, RTF2, ATAD3B, PIGQ, GPI, PPP1R37, CBX4, PRPF19, IPO5, ORC6, SKIC8, IMPDH1, FAM86DP, CBR3-AS1, GORASP1, TRMT6, NPHP4, LOC100506459, LRWD1, JMJD6, NOC2L,
AGPS, DPP9, GFM1, SLC36A1, FARP1, PSMD8, MIR1182, TNFAIP3, HEXB, ENTPD6, SPR, JOSD1, SHCBP1, TMEM109, FAM89A, CCDC78, USP19, BRPF1, PSMC2, TOM1, TRIM32, HSPH1, PDE6G, EFR3B, LRFN3,
MAD2L1BP, ELP3, CCT7, SLC5A2, S100A1, APBB1, CD63, RPAP1, RBAK-RBAKDN, RPUSD1, PWP2, TMEM164, CLPTM1, PRKD3, NCLN, PRICKLE3, ANKDD1A, MIR3940, TUBGCP4, PAG1, CDK5, KIAA1549L, UBL3, HSPA6, NDUFS7,
GIGYF2, TSPAN3, SLC49A4, AKR7A2, SLC41A3, MIR3176, TSNAX-DISC1, HACL2, PRMT2IP, TKT, RRP7A, PIK3CD, SERHL2, ANKRD19P, CCDC22, NAGLU, DNAJC11, RNF125, TLNRD1, TMEM214, MAPKBP1, CNTD1, PPARGC1B, HES6, MATK,
LYST, CHERP, ARPIN-AP3S2, CHAF1A, CIZ1, LCMT2, CYTH3, ATP6V1H, ANKRD39, ZSCAN20, RIPOR1, MAPDA, SAE1, ATG4D, GNAL, RCCD1, ALG1, ABL2, TTF2, CCDC136, RAD51D, PSMG1, SHTN1, TMEM198, PPAN-P2RY11,
CIAO3, CNIH3, SORBS1, POLR1A, BHLHE41, CEP41, DOHH, PGBD2, VPS37C, HSF4, MCRIP1, GNAO1, ZNF576, KAZN, RHBDD3, TANC1, ZNF333, CBR1, EMC7, ATRIP, L1CAM, CD81, LMTK1, ZKSCAN2, PRDM15,
GNRH2, PROS1, WHRN, SMIM29, PLXNA1, EMP1, FAH, SNRNP70, NEIL2, EIF2B4, VPS8, ZBTB24, ALKBH6, RNASEH2A, GSTM2, TXLNA, LOC100506469, FNIP2, BRAT1, SLC7A2, COG4, SNRPGP15, SLC7A5P2, NIN, RRAGC,
ESS2, LOC100133286, DDX1, ACSL3, JAZF1, UTP4, DIS3L2, SORT1, OTX1, NAPA-AS1, MAFF, EIF3D, CNDP2, SHANK3, SLC27A1, ERFE, FCMR, CREM, ASCC2, SEPTIN3, WDFY1, TEX261, CARD14, DDX19A, ETV5,
LOC100506860, SLC27A4, RAP2B, NPPA, POR, STOML1, GMPPB, DIPK1B, HROB, LOC100507520, JOSD2, MAN2C1, PER3, TNFSF12, CSTB, EDC3, GTF3C1, EPS15, CCDC86, MRPS2, PARVA, MED15, GPR153, CDC37, BTG3,
L3MBTL2, UBE2M, CTSF, FARP2, MINAR1, CNEP1R1, RELL2, TMEM147, NPAS1, ZNF746, ZC3HC1, DDX12P, MREG, ENO2, ATIC, HK2, BFAR, PSMG3-AS1, EEF2KMT, KLHL21, IL16, C19orf44, E2F4, FARSA, ZNF697,
LOC90784, HERC1, THAP3, FBXO44, GCC1, SLX4, ATP5MC3, EARS2, IMP4, FAHD2B, ZSCAN22, SLC22A1, WBP2, NANS, SDF2L1, MPP2, SH3GL1, SELENOH, ATP5MC1, DHX34, FLACC1, CDAN1, TRIB2, AURKAP1, RNF123,
HSPA4, SRRD, UBE2MP1, TKTL1, ATM, LRRC45, CYB561A3, PANK2, SNF8, SLC71A2, NDUFB7, TMEM151A, ARPC1A, CITED1, GRINA, MON1A, NPPA-AS1, ACAD9, YY2, BCL2L13, GK, C11orf24, USP35, RNF185, USP32,
PRKCE, SLC26A6, MRPL41, HJURP, DUSP3, SLC26A4, GALM, CDC6, LOC100128077, CLCN6, MAP3K10, CYP4V2, GALNT2, BOC, GPR161, MCM3AP, VPS11, BORCS8, DEPDC5, HCFC1, GPR157, MT-TS2, SMG1P3, BHLHE40, ELP2,
LOC642846, GMPPA, SLC34A3, TIMM29, KAT2B, PIN1, CRELD2, STIMATE, ZNF589, MRAS, RILPL1, UBE3C, RETSAT, MANF, TOGARAM2, SMIM12, CNPPD1, SNORA5B, CHAMP1, LOC100506458, FASTKD4, VEPH1, MPV17L2, METRN, BTBD19,
XRCC1, FAXC, ASIC3, SLC25A25, KCNAB1, HMOX2, KPNA2, DPP9-AS1, MTMR9LP, UCN, AK2, THUMPD3-AS1, CROCC, VPS41, CTSB, NCS1, SPSB1, HDDC3, SIN3B, KREMEN1, ULK3, CENPB, BCL2A1, CLDN20, SND1,
SDHB, MYO1D, RPUSD3, AARS2, RAD54L2, AASS, RAB6B, SLC9A8, LRCH1, EXOG, GNPDA1, MRPL46, FRMD3, DYRK3, RAB29, SMG1P2, KATNB1, LRRC58, CHRNB2, PSRC1, RHBDL3, MYPOP, HERC2P10, MCM8, TNPO2,
PPARD, LOC100506473, RFT1, PSMB7, HSPBP1, UBL7, ADGRA2

Low expression (675):
SCLT1, JMJD1C-AS1, CNOT2, C4orf33, VEZT, ZEB1-AS1, MRPL33, TRAPPC6B, SLC38A2, SMIM20, ARPC3, KIF5A, CSTF3, RAD9B, RAPGEF3, CAMK2G, ZCRB1, PSEN1, ISCU, DHCR7, RAB33B, CLSTN3, PEX2, UBA6, MGAT2,
MCU, RNF41, MIR2110, G2E3, TRIAP1, ABHD18, TMEM242, PSMA6, CCDC186, LEKR1, ZBTB22, SNORD42B, KLLN, MIR3198-2, SCAF11, RLIG1, UBE2K, TFCP2, PRKAB1, PPP1R12A, OCIAD1, ZNF485, MRPL42, CTC1, PYM1,
IFT20, ELF2, EAPP, MDM2, LOC100288798, RAB21, MARCHF5, TLCD1, NFYB, CBX5, ATXN7L3B, CGRRF1, SCAMP1, MARS1, LOC100288846, CTDSP2, SNX6, MGST2, VPS29, NDUFA12, PEX13, KLHDC2, YEATS4, ANXA7, USP15,
ADCY10, NEK8, ERH, WFDC21P, ATP5MK, RPL34, FBXW7, SDHAF4, TSTD3P, CHMP5, MNAT1, MRFAP1L1, MIA2, ZNF740, ANAPC16, ZNF33A, GMPR2, LOC646021, LOC732360, LINC00938, CCNB1IP1, PARP12, SLC39A9, SGMS1, PITX1,
H2AC15, MLH3, ZNF239, TM9SF3, KAT6B, PUS7L, MAP4K5, SLC9A3-OT1, MTHFD2L, ALKBH2, KTN1, TNFRSF10A, MTERF4, UBE2G1, TDG, RBP5, ROCK1P1, ARF3, MIER1, ZFAS1, SPTLC2, FLOT2, MAPK8, EBAG9, SLC38A1,
MFSD8, LEMD3, NEDD8-MDP1, JUN, ZSCAN12P1, TANK, SUDS3, VSIR, GPBP1L1, OSTC, MED31, DPY30, PFDN5, SEPTIN2, TBL1X, METAP1, ARRDC3, SCYL2, MORC2-AS1, C1RL-AS1, SPAG4, TCEA3, GPHRA, MIR4800, ACER2,
RAP1GAP2, FBXO21, SCFD1, LRRC37A4P, ATG5, PSME2, TRMT5, BBIP1, OASL, ATL1, DHRS3, ADK, CASP6, LOC100506411, SOCS4, SMIM14, ACTR3C, PCBD2, GLG1, MBTPS1, ARG2, CD2AP, MYL6, MYCBP, RBM20,
RPS29, SHOC2, RPL41, SNHG32, AKAP5, AK7, ANAPC7, PDE6B, SCARNA13, SARNP, NEDD8, MED13L, PCNX1, LARP1B, TTC7A, POC1B, PHF12, PSME1, TMEM41B, RPS6KB1, ZNF613, FBXO34, SLC9A7, PSMA3, DNAAF2,
CENPC, JMJD1C, ZNF296, PGRMC2, LINC03040, YAF2, ZRANB3, ENTPD5, PALS1, CDRT4, LOC100507250, SPATA31H1, NPR3, TUBE1, PRORP, DMAC2L, OCIAD2, ZNF695, RPAP3, GJA9-MYCBP, SMAGP, ZSCAN12, RTN3, NFKBIA, GNPNAT1,
TBC1D15, ZNF33B, TM4SF19-DYNLT2B, THAP2, RSRC2, TMEM126B, STRN3, SELENOP, GSKIP, TIMM9, PTGES3, NDUFB6, H2BC7, CCNY, TP53, PPA2, UBE2D3, CD14, ST20-AS1, TMSB4X, TIAL1, ATP2B1, OTULINL, SUB1, ARHGAP30,
PFDN4, JADE1, GPX4, SRP54, RPL26, SNHG5, OTUD4, ATP5F1EP2, XPOT, CCDC59, MRPL49, GATC, SYTL1, KANSL2, ATG4B, CFAP70, RAB35, TASOR, RPL9, UQCC6, VCPKMT, SDF2, DDAH2, CAMKK2, ATP8A1,
HPD, PCP2, RPS27A, C1RL, CEP290, HMGN4, YTHDC1, ATF3, TIMELESS, COMMD3-BMI1, TRAM2-AS1, RPS21, UBAP1, CCDC125, ARID4A, SEL1L3, RNU7-1, MDP1, BLTP3B, MICU1, ATP5F1E, PLAC8, DDX50, ACTA2, NT5C2,
COX16, C1GALT1, PPA1, PRDM4, SMPD5, RPS24, MAPKAPK5-AS1, AP4S1, CCDC88C, SLMO2-ATP5E, FAM177A1, SHISAL2B, TMX1, PAWR, NAA30, PSMC6, CCAR1, MEST, ZNF876P, ANAPC4, RANBP6, OPLAH, H2BC15, WFDC3, LCOR,
METAP2, ISCA2, H19, DNAH3, NKAPP1, STYX, TLK1, RND1, TOMM20L, TRANK1, BAZ1A, CALM1, CITED2, WTAP, PPM1A, LOC645513, SLC6A9, RAB26, BEND3P3, STXBP2, BORCS7, BTBD7, BRAP, ALDOC, TAPT1,
TMEM123, UBE2R2, RAB3IP, ETV7, TAPT1-AS1, DENND3, DDX23, TVP23C, PODXL, ALOXE3, PPP3CA, CREB3L1, LOC100288152, TATDN1, TNK1, ZBTB5, ZFP1, FRS2, WAC-AS1, ZDHHC23, WEE2-AS1, SP1, KIF5B, DNAJB14, STN1,
ZCCHC8, KDM4C, DENR, SRP9, PDCD4, EZR, WDR20, CCDC90B, NACA, UBE2N, MCUB, ATF1, TVP23C-CDRT4, SRP72, PSMD7, SOAT2, EPB41L4A-AS1, ZCCHC7, SYT12, RPL36AL, REM2, EBLN3P, NID2, LOC390937, SEL1L,
GLT8D2, NUMB, LAMP3, NRARP, LOC728752, SLC35F2, TTC39C, SREK1IP1, FKBP3, ARL13A, NUP54, LOC93622, RHOF, CDKL1, GALNT6, LIN7C, ZFHX3, ZNF670-ZNF695, LOC145837, ZNF140, TCP11L2, LETMD1, ABRAXAS1, LOC124685, STK38,
ARL1, PKD1L3, TSFM, RTRAF, ZNF451, RBIS, PKP2, SLC2A12, PTPN11, DCTN2, MARK3, FRYL, ANAPC10, PNP, RNF10, EEF1AKMT2, HERC4, EIF4B, CDH24, SNRPG, LARP7, TRAF4, PGM5P2, TZMP1, PIGL,
SPAG5-AS1, CAND1, MANEA, PDGFC, CAAP1, COMMD3, PPP1CC, PPP2R5E, PSD4, TTC28-AS1, CACUL1, PRKCI, SELENOF, FUT8-AS1, NTN4, ACE, HECTD1, RAB42, DEPP1, PROB1, GOLPH3, JKAMP, KRT18, RAB6A, AVIL,
SLC9A3, RFC5, KCTD11, ECHDC2, PROM2, RIGI, GEMIN2, RAP1B, TUBA4A, CMTM1, N4BP2, PI4K2B, PPP2R5C, COCH, CDC37L1, ARL3, PTGR2, ACOT13, ZNG1F, HID1, EPC1, TSTD1, SMPDL3B, SCIMP, CHST15,
EFCAB11, LRRC8E, ZFAND4, CATSPER3, BMI1, PRDX3, FAS, KMT5B, BCL2L1, SNORD42A, SNAI1, SENP8, CENPQ, USO1, LRRC34, IL23A, CNIH1, SNHG29, ACAP1, MIR1307, UCP2, IL15RA, GRB7, RPL7L1, PNMA1,
SYNJ2BP-COX16, MORC2, ASB8, SP6, MAP2K4, SIGIRR, ZNF888, PRPF39, SNORA13, LOC100507258, LRRC61, NMU, FGFR3, TMEM256-PLSCR3, SPOP, CDC50A, ODC1, TFPI, BLTP2, PLA2G12A, JDP2, GFOD3P, TMEM120B, LDLRAD1, ZSCAN31,
CDKN1A, TNFAIP1, REEP3, SLC15A3, TGM1, RPS25, ASCC1, TRMT11, POC1B-GALNT4, PDS5A, PLPP6, FSCN1, AMPD3, FAM204A, LRRC17, SETD3, KDM2A, STIM2, CD46, ZFAND1, RPL17-C18orf32, RBM7, CENPV, ATP1B1, RFESD,
BLOC1S1-RDH5, ATXN3, GPN3, ORMDL2, TMBIM6, TSC22D1-AS1, MRFAP1, CEP44, APBB2, DNAH5, GABARAPL2, C14orf119, SPPL3, GREB1L, ZNF321P, ING2, BBS10, ARL5B, NME7, CCDC175, ATMIN, SUMO2, HMGA1P8, NCOA7, TIFA,
RFFL, FCHSD2, IFITM1, MCM2, ZNF702P, COX14, KRT80, CORO6, BAZ2A, SIRT1, ZNF620, SLC38A5, SRP54-AS1, GALNT7, MXD4, MAP3K5, ARID2, INAVA, DNAJC24, ASF1A, TAS2R5, ELF4, LSM6, E2F5, MIEF2,
ARHGAP9, SRP19, ERAL1, LAGE3P1, LIAS, ARID4B, OTUD6B-AS1, FLJ32255, NCOR1, CHRNB1, SMAD1, BLTP1, TMTC3, NAAA, SLF1, RPLP0, SLC43A2, PLEKHA8P1, WNT9A, CA13, H2AC11, ZNF37A, LOC400590, CLTCL1, LOXL4,
DGKA, ANO6, DCAF10, TBC1D12, DGAT2, SUGT1P3, CFAP57, BBOF1, FCF1, COX7B, MFNG, IRF1, ZNF292, NCOA3, CHCHD1, SORBS3, AIG1, PBLD, FAM193A, WDR59, UBXN4, USP38, GPR68, CDC42BPG, ZNF721
